GO term: regulation of calcium ion-dependent exocytosis of neurotransmitter
Species: Homo sapiens
Database: Gene Ontology annotations
Description: Any process that modulates the frequency, rate or extent of calcium ion-dependent exocytosis of neurotransmitter.
Identifier: GO:1903233
Parent terms: is a regulation of calcium ion-dependent exocytosis; is a regulation of synaptic vesicle exocytosis
Regulates: regulates calcium ion-regulated exocytosis of neurotransmitter
Child terms with annotated genes: regulation of presynaptic dense core granule exocytosis (1); negative regulation of calcium ion-dependent exocytosis of neurotransmitter (1); positive regulation of calcium ion-dependent exocytosis of neurotransmitter (3)
Aspect: biological process
Evidence codes: ISS sequence or structural similarity

Genes annotated directly (1):
- RAB3GAP1 (RAB3 GTPase activating protein catalytic subunit 1): involved in, ISS (occurs in cerebral cortex; has output glutamate(1-); occurs in CA1 field of hippocampus)

Further genes annotated to more specific terms (5):
CDK5, SYT1, CACNA1B, RAB3A, PPP3CA
